Organism: Homo sapiens
Source: Harmonizome dataset Pathway Commons Protein-Protein Interactions
Set type: interacting protein
Association: protein-protein associations from low-throughput or high-throughput protein-protein interaction data
Measurement: association by data aggregation

Genes (1691):
AARS1, ABCE1, ABCF1, ABHD12, ABI1, ABR, ACACA, ACADM, ACADVL, ACAP2, ACAT1, ACLY, ACO2, ACOT11, ACOT13, ACOT8, ACP1, ACSF2, ACSL3, ACTB, ACTBL2, ACTC1, ACTN1, ACTN4, ACTR2,
ACTR3, ADAM10, ADAMTSL4, ADRB2, ADRM1, AFDN, AFG3L2, AGFG1, AGK, AHCY, AHNAK, AHSG, AIDA, AIFM1, AIMP2, AKAP1, AKAP11, AKAP19, AKAP5, AKAP7, AKAP9, AKR1C1, AKR7A2, AKT1S1, ALDH18A1,
ALDH1B1, ALDOA, ALG1, ALYREF, ANAPC7, ANKFY1, ANKRD11, ANKRD17, ANP32B, ANXA1, ANXA11, ANXA2, ANXA3, ANXA4, ANXA5, ANXA6, ANXA7, ANXA9, AP1G1, AP1M2, AP1S1, AP2A1, AP2A2, AP2B1, AP2M1,
AP2S1, AP3B1, AP3D1, AP3M1, AP3S1, APBA2, APMAP, APOBEC3C, APP, APPL2, ARAF, ARAP1, ARAP3, ARCN1, ARF1, ARF4, ARF5, ARF6, ARFGEF1, ARFGEF2, ARFRP1, ARHGAP1, ARHGAP17, ARHGAP18, ARHGAP35,
ARHGAP8, ARHGEF1, ARHGEF10L, ARHGEF2, ARHGEF26, ARL1, ARL15, ARL2, ARL5A, ARL6IP1, ARL8A, ARL8B, ARPC3, ARPC4, ASAH1, ASB14, ASB17, ASNS, ASPH, ASPSCR1, ATAD3A, ATAD3B, ATF2, ATG3, ATG5,
ATG7, ATL3, ATM, ATP1A1, ATP1B3, ATP2A2, ATP2A3, ATP5F1A, ATP5F1B, ATP5F1C, ATP5F1D, ATP5ME, ATP5MF, ATP5MG, ATP5MK, ATP5PB, ATP5PD, ATP5PF, ATP5PO, ATP6AP2, ATP6V0C, ATP6V0D1, ATP6V1A, ATP6V1B2, ATP6V1C1,
ATP6V1C2, ATP6V1D, ATP6V1E1, ATP6V1G1, ATP6V1H, ATR, ATXN10, ATXN2L, AUP1, AURKB, BAG2, BAG6, BAIAP2, BASP1, BAX, BAZ1A, BAZ1B, BCAP29, BCAP31, BCCIP, BET1, BIN1, BLOC1S1, BLOC1S2, BLOC1S4,
BLOC1S5, BLOC1S6, BLVRB, BMP2K, BNIP1, BOLA2, BROX, BSG, BUB3, BYSL, BZW1, BZW2, C1QBP, C3, CAB39, CACYBP, CAD, CADPS2, CALM1, CALR, CALU, CAND1, CANX, CAP1, CAPN1,
CAPNS1, CAPRIN1, CAPZA1, CAPZB, CASK, CBL, CBX3, CCAR1, CCDC124, CCDC47, CCDC50, CCDC85C, CCND1, CCT2, CCT3, CCT4, CCT5, CCT6A, CCT7, CCT8, CD2AP, CD44, CDC23, CDC37, CDC42,
CDC42BPB, CDC42BPG, CDC42SE2, CDC5L, CDIPT, CDK1, CDK11A, CDK3, CDK4, CDK5, CDK5RAP2, CELF2, CENPV, CEPT1, CERT1, CFL1, CHCHD3, CHCHD6, CHD3, CHD4, CHEK1, CHMP1A, CHMP1B, CHMP2A, CHMP4B,
CHMP5, CHMP6, CHP1, CIB1, CIRBP, CISD2, CKAP5, CLASP2, CLCN7, CLIC1, CLIC2, CLIC5, CLN5, CLN8, CLNS1A, CLPB, CLPP, CLPX, CLTA, CLTB, CLTC, CNBP, CNN2, CNOT1, CNPY3,
COG3, COG4, COG5, COLGALT1, COMMD3, COMT, COPA, COPB1, COPB2, COPE, COPG1, COPZ1, CORO1B, CORO1C, COX17, COX4I1, COX5A, COX6C, COXFA4, CPLX1, CPNE1, CPNE3, CPSF6, CPSF7, CPT2,
CRKL, CS, CSE1L, CSNK1A1, CSNK1A1L, CSNK1D, CSNK2A1, CSNK2A2, CSNK2B, CTNNB1, CTNND1, CTSA, CTTN, CUX1, CYB5B, CYB5R3, CYC1, CYCS, DAB2, DAD1, DARS1, DAZAP1, DBN1, DCAF7, DCTN2,
DCTN3, DDOST, DDX1, DDX17, DDX18, DDX21, DDX39B, DDX3X, DDX42, DDX47, DDX5, DDX6, DECR1, DEGS1, DES, DGKK, DGKQ, DHCR24, DHCR7, DHRS7, DHRS7B, DHX15, DHX16, DHX30, DIAPH1,
DIDO1, DIMT1, DLD, DNAJA1, DNAJA2, DNAJA4, DNAJB1, DNAJB2, DNAJB6, DNAJB8, DNAJC10, DNAJC11, DNAJC7, DNM1L, DNM2, DNMBP, DNMT1, DOCK1, DOCK5, DOCK6, DOP1B, DPM1, DRG1, DST, DTNBP1,
DUSP3, DYNC1H1, DYNC1I2, DYNC1LI1, DYNC1LI2, DYNLL1, DYNLRB1, DYRK1A, EBNA1BP2, ECI2, ECPAS, ECSIT, EEF1B2, EEF1D, EEF1E1, EEF1G, EEF2, EFTUD2, EGFR, EHD1, EHD4, EIF2B1, EIF2B2, EIF2B3, EIF2B4,
EIF2B5, EIF2D, EIF2S1, EIF2S3, EIF3A, EIF3B, EIF3C, EIF3D, EIF3E, EIF3F, EIF3I, EIF3K, EIF3L, EIF4A1, EIF4A3, EIF4E, EIF4G1, EIF4G2, EIF4H, EIF5, EIF5A, EIF5B, EIF6, ELAVL1, ELMO3,
ELOB, ELOC, EMC1, EMD, EMG1, ENDOD1, ENO1, EPB41, EPB41L2, EPB41L5, EPHA2, EPHB2, EPHX1, EPN1, EPRS1, EPS15, EPS15L1, EPS8, EPS8L2, EPS8L3, ERBB2, ERBB3, ERBIN, ERGIC1, ERGIC2,
ERGIC3, ERLEC1, ERLIN1, ERLIN2, ERO1A, ERP29, ERRFI1, ESYT1, ESYT2, ETF1, EXOC1, EXOC2, EXOC3, EXOC4, EXOC5, EXOC6, EXOC7, EXOC8, EXPH5, FAF1, FAM162A, FAM186B, FANCD2, FANCI, FARSB,
FASN, FAU, FBL, FBXO6, FDFT1, FECH, FEN1, FERMT1, FERMT3, FGD3, FGD4, FGFR1OP2, FH, FIG4, FKBP4, FKBP8, FLII, FLNA, FLNB, FLNC, FLOT1, FLOT2, FN1, FNBP1L, FRMPD3,
FSCN1, FUBP1, FUBP3, FUS, G3BP1, G6PD, GAA, GABARAPL2, GADD45GIP1, GALC, GALE, GANAB, GAPDH, GAPVD1, GAR1, GART, GBA1, GBF1, GCH1, GCN1, GDI2, GID8, GIGYF1, GIGYF2, GLG1,
GLRX3, GLS, GLUD1, GLUD2, GLYR1, GM2A, GMPS, GNA11, GNAI1, GNAI2, GNAI3, GNAQ, GNAS, GNB1, GNB2, GNB3, GNB4, GOLGA7, GOLIM4, GOLPH3, GOLPH3L, GOLT1B, GOPC, GOSR1, GOSR2,
GP1BB, GPR161, GPRC5A, GPT2, GRB2, GRIPAP1, GRPEL1, GRTP1, GSK3B, GSTK1, GSTO1, GSTP1, GTF2B, GTF3C3, GTF3C5, GTPBP1, GTPBP4, H1-10, H1-4, H1-5, H2AC1, H2AZ2, H2BC11, H2BC12L, H2BC13,
H3-4, HACD3, HADHA, HADHB, HAUS1, HAUS3, HAX1, HBA2, HBE1, HBG1, HBG2, HCFC1, HDAC1, HERC2, HGS, HIP1, HIP1R, HK1, HK2, HLA-B, HLA-C, HM13, HMGA1, HMGB1, HMGB2,
HNRNPA0, HNRNPA1, HNRNPA2B1, HNRNPA3, HNRNPAB, HNRNPC, HNRNPD, HNRNPDL, HNRNPF, HNRNPH1, HNRNPH2, HNRNPH3, HNRNPK, HNRNPL, HNRNPM, HNRNPR, HNRNPU, HOOK1, HOOK2, HP1BP3, HSD17B10, HSD17B12, HSP90AA1, HSP90AB1, HSP90B1,
HSPA1B, HSPA4L, HSPA5, HSPA6, HSPA8, HSPA9, HSPB1, HSPBP1, HSPD1, HSPE1, HSPG2, HSPH1, HTT, IARS1, IDI1, IGF2BP1, IGF2BP2, IGF2BP3, IGF2R, IGHG1, ILF2, ILF3, ILK, ILKAP, IMMT,
IMPDH2, INPPL1, INSIG1, IPCEF1, IPO4, IPO5, IQGAP1, IQGAP2, IQGAP3, IRAK1, IRF9, IRS4, IST1, ITGA2, ITGA4, ITGA5, ITGAV, ITGB1, ITGB4, ITPK1, ITPRIP, ITSN2, JAK1, KANK2, KARS1,
KBTBD6, KDELR2, KHDRBS1, KHSRP, KIDINS220, KIF11, KIF1A, KIF20B, KIF2A, KIF2C, KIF4A, KIF5B, KIFC1, KLC1, KLC2, KLC4, KNTC1, KPNA2, KPNB1, KRT1, KRT10, KRT16, KRT18, KRT19, KRT2,
KRT31, KRT5, KRT6A, KRT7, KRT8, KRT9, KRTCAP2, LAMP1, LAMP2, LAMTOR3, LANCL1, LARP1, LARS1, LASP1, LCP1, LDHA, LDHB, LEMD3, LETM1, LGALS1, LGMN, LGR5, LIN7C, LMAN1, LMAN2,
LMNA, LMNB1, LMO7, LONP1, LRBA, LRCH4, LRP10, LRPPRC, LRRC59, LRRK1, LSG1, LSM12, LSM3, LYN, LYPLA2, LYPLAL1, M6PR, MACF1, MACROH2A1, MAD2L1, MAIP1, MAP1B, MAP1S, MAP2K2, MAP2K3,
MAP2K4, MAP4, MAP7D1, MAPK1, MAPK13, MAPK14, MAPK3, MAPK7, MAPK8, MAPK8IP3, MAPKAPK2, MAPKAPK3, MAPRE1, MARCKS, MARK2, MARS1, MATR3, MAX, MBNL1, MCM2, MCM3, MCM4, MCM5, MCM6, MCM7,
MDH2, MDN1, MEMO1, MGST1, MIF, MLF2, MLLT11, MMS19, MOB1A, MOB1B, MOB4, MON2, MOSPD2, MPP1, MRPL13, MRPL19, MRPL43, MRPS23, MRPS28, MRPS34, MRPS6, MRTO4, MSI2, MSN, MTA2,
MTHFD1, MTOR, MTREX, MVB12A, MVP, MYC, MYDGF, MYH10, MYH9, MYL12B, MYL4, MYL6, MYO18A, MYO1A, MYO1C, MYO6, MYO7B, MYOF, N4BP3, NAA15, NAAA, NACA, NAGLU, NAP1L1, NAPA,
NAPG, NARS1, NAT10, NCAPG, NCBP1, NCSTN, NDUFA13, NDUFA2, NDUFA5, NDUFA8, NDUFA9, NDUFAF3, NDUFAF4, NDUFS1, NDUFS3, NDUFS7, NDUFV2, NEB, NECAP2, NEDD1, NEK6, NEK9, NEU1, NEURL4, NF1,
NF2, NGLY1, NHP2, NIBAN2, NIPSNAP1, NKIRAS2, NME2P1, NOMO3, NONO, NOP56, NOP58, NPM1, NQO1, NRAS, NRBP1, NRF1, NSF, NSMCE3, NSUN2, NTPCR, NUCLEOLIN, NUDC, NUDT21, NUP153, NUP155,
NUP188, NUP205, NUP210, NUP214, NUP50, NUP93, NXPE4, OAT, OLA1, OPRK1, OPRM1, OSBP, OSBPL10, OSBPL11, OSBPL3, OSBPL8, OSBPL9, OXSR1, P4HB, PA2G4, PABPC1, PABPC4, PACSIN2, PAFAH1B2, PAFAH1B3,
PAICS, PALM2AKAP2, PARP1, PCBP1, PCBP2, PCM1, PCMT1, PCNA, PCTP, PCYOX1, PDAP1, PDCD10, PDCD4, PDCD5, PDCD6, PDCD6IP, PDE4DIP, PDHA1, PDHB, PDIA3, PDIA4, PDIA6, PDLIM5, PDS5A, PDS5B,
PDZD8, PELP1, PES1, PFKL, PFKP, PFN1, PGAM1, PGAM5, PGK1, PGRMC1, PGRMC2, PHB1, PHB2, PHF5A, PHGDH, PHLDA2, PHLDA3, PI4KA, PICALM, PICK1, PIK3C2B, PIK3R1, PIK3R2, PIK3R4, PIN1,
PIP4K2A, PITPNA, PITPNB, PITPNM1, PKDREJ, PKM, PKN2, PKP2, PLA2G4A, PLA2G4B, PLEC, PLEK2, PLEKHA1, PLEKHA2, PLEKHA5, PLEKHA7, PLEKHF2, PLEKHG3, PLEKHH1, PLIN3, PLK1, PLP2, PLS1, PMF1, PNKD,
PNP, POLDIP2, POLDIP3, POLR1C, POLR2C, POLR2H, PPA1, PPIA, PPIB, PPID, PPIF, PPIH, PPIL1, PPM1A, PPM1B, PPP1CA, PPP1CB, PPP1CC, PPP1R7, PPP1R9B, PPP2CA, PPP2CB, PPP2R1A, PPP2R1B, PPP2R2A,
PPP2R5C, PPP4R3A, PPP5C, PPP6C, PPT1, PRAF2, PRDX1, PRDX2, PRDX3, PRDX5, PRDX6, PRKAA1, PRKAB1, PRKACA, PRKACB, PRKACG, PRKAG1, PRKAR1A, PRKAR1B, PRKAR2A, PRKAR2B, PRKCB, PRKCD, PRKCSH, PRKDC,
PRMT1, PRMT5, PRPF19, PRPF3, PRPF4, PRPF8, PRPS2, PRRC2C, PSAP, PSEN1, PSMA1, PSMA2, PSMA3, PSMA5, PSMA6, PSMB1, PSMB2, PSMB3, PSMB5, PSMB6, PSMC6, PSMD11, PSMD12, PSMD13, PSMD2,
PSMD3, PSMD6, PSMD7, PSMD9, PSME3, PSMG1, PSMG2, PTBP1, PTGES3, PTK2, PTK2B, PTP4A1, PTPN1, PTPN11, PTPN23, PTPN6, PTPN9, PTRH2, PUF60, PUM1, PYCR1, PYCR2, QARS, QKI, RAB10,
RAB11A, RAB11B, RAB13, RAB14, RAB17, RAB18, RAB19, RAB1A, RAB1B, RAB20, RAB21, RAB23, RAB25, RAB2A, RAB2B, RAB33B, RAB35, RAB3GAP1, RAB3GAP2, RAB43, RAB5A, RAB5B, RAB5C, RAB6A, RAB7A,
RAB8A, RAB9A, RABAC1, RABEP1, RABGAP1, RABL2A, RABL3, RABL6, RAC1, RAC2, RACGAP1, RACK1, RAD17, RAD23A, RAE1, RALA, RALB, RALY, RAN, RANBP1, RANBP17, RANBP9, RANGAP1, RAP1A, RAP1B,
RAP1GDS1, RAP2B, RAPGEF4, RARS1, RASL11A, RASSF1, RASSF2, RASSF3, RASSF4, RASSF5, RASSF6, RAVER1, RB1, RBBP4, RBM12, RBM14, RBM3, RBM4, RBMX, RBX1, RCC1, RCC2, RCN2, REPS1, RER1,
RFC2, RFC3, RFC4, RFT1, RGPD6, RHEB, RHOA, RHOC, RHOF, RHOG, RHOT1, RHOT2, RIC8A, RIF1, RIMS1, RIN1, RINT1, RMDN3, RMND1, RNF41, RNH1, ROCK1, RPA1, RPA2, RPL10,
RPL10A, RPL11, RPL12, RPL13, RPL13A, RPL14, RPL15, RPL17, RPL18, RPL18A, RPL19, RPL21, RPL22, RPL23, RPL23A, RPL24, RPL26, RPL27, RPL27A, RPL28, RPL29, RPL3, RPL30, RPL31, RPL32,
RPL35, RPL36, RPL38, RPL4, RPL5, RPL6, RPL7, RPL7A, RPL8, RPLP0, RPLP1, RPLP2, RPN1, RPN2, RPS10, RPS11, RPS13, RPS14, RPS15, RPS15A, RPS16, RPS18, RPS19, RPS2, RPS20,
RPS21, RPS23, RPS24, RPS25, RPS26, RPS27, RPS28, RPS3, RPS3A, RPS4X, RPS5, RPS6, RPS6KA1, RPS6KA3, RPS6KA4, RPS6KA5, RPS7, RPS8, RPS9, RPSA, RRAS, RRAS2, RSF1, RSL1D1, RSU1,
RTCB, RTN3, RTN4, RTRAF, RUFY1, RUVBL1, RUVBL2, S100A10, S100A11, S100A14, S100A16, S100A2, SACM1L, SAR1A, SAR1B, SARS1, SART3, SAV1, SCAMP1, SCAMP2, SCAMP3, SCAMP4, SCAP, SCARB2, SCFD1,
SCFD2, SCO2, SCP2, SCRIB, SCYL1, SDCBP, SDF4, SDHA, SDHB, SEC22B, SEC23A, SEC23B, SEC24C, SEC31A, SEC61A1, SEC61B, SEC61G, SEC62, SEL1L, SELENBP1, SEPTIN10, SEPTIN11, SEPTIN14, SEPTIN2, SEPTIN7,
SEPTIN8, SEPTIN9, SERBP1, SERPINH1, SET, SF1, SF3A3, SF3B1, SF3B4, SFN, SFPQ, SFT2D2, SFT2D3, SFXN1, SGK3, SGPL1, SH2D3A, SH3BP1, SH3GL2, SH3GLB1, SH3GLB2, SHB, SHD, SHMT2, SIGMAR1,
SIK1, SIKE1, SIPA1, SKP1, SLC16A1, SLC1A5, SLC25A1, SLC25A10, SLC25A11, SLC25A12, SLC25A13, SLC25A18, SLC25A3, SLC25A33, SLC25A4, SLC25A5, SLC25A6, SLC2A1, SLC30A9, SLC37A4, SLC39A7, SLC3A2, SLIRP, SLMAP, SMAD2,
SMAD4, SMAP2, SMARCA4, SMARCA5, SMC1A, SMC2, SMC3, SMC4, SMCHD1, SMPD4, SMYD3, SNAP23, SNAP29, SNAPIN, SND1, SNF8, SNPH, SNRNP200, SNRNP70, SNRPA, SNRPA1, SNRPB, SNRPD1, SNRPD2, SNRPD3,
SNRPE, SNRPF, SNTB2, SNU13, SNX1, SNX12, SNX13, SNX14, SNX15, SNX17, SNX2, SNX27, SNX3, SNX4, SNX5, SNX6, SNX7, SNX8, SNX9, SOD2, SPAG5, SPC25, SPCS2, SPCS3, SPECC1L,
SPTBN1, SPTBN4, SPTLC1, SQOR, SRI, SRM, SRP14, SRP9, SRPRB, SRSF1, SRSF2, SRSF3, SRSF6, SRSF9, SSB, SSBP1, SSR1, SSR3, SSR4, SSRP1, ST13, STAG1, STAM, STAMBPL1, STARD10,
STARD5, STARD7, STAT1, STAT2, STAT3, STAT5A, STAT5B, STAT6, STEAP3, STIP1, STK3, STK38, STK39, STK4, STMN1, STOM, STOML2, STON2, STRAP, STRIP1, STRN, STRN3, STRN4, STUB1, STX12,
STX16, STX17, STX18, STX3, STX4, STX5, STX7, STXBP2, STXBP3, SUB1, SUMO2, SUN2, SUPT5H, SURF4, SV2A, SWAP70, SYK, SYNCRIP, SYNE2, SYNGR1, SYNJ2BP, SYTL4, TACSTD2, TAGLN2, TALDO1,
TAOK1, TAOK3, TAP1, TAP2, TARDBP, TARS1, TARS2, TBC1D1, TBC1D10B, TBC1D15, TBC1D17, TBC1D4, TBC1D9B, TCERG1, TCIRG1, TCP1, TEC, TECR, TELO2, TFAM, TFRC, TGFBRAP1, TGM2, THEM6, THOC2,
TIA1, TIAL1, TIMM10, TIMM13, TIMM21, TIMM23, TIMM50, TIMM8A, TIMM8B, TIMM9, TJP1, TJP2, TK1, TKT, TLN1, TLN2, TM9SF1, TM9SF2, TMED1, TMED10, TMED2, TMEM109, TMEM205, TMEM33, TMEM38B,
TMPO, TMX1, TNFAIP2, TNFAIP8, TNK1, TNPO1, TNPO2, TNPO3, TNS2, TOM1, TOMM22, TOMM34, TOMM70, TOP1, TOP2A, TP53BP2, TPI1, TPM1, TPM3, TPM4, TPR, TPX2, TRAP1, TRAPPC3, TRAPPC4,
TRAPPC5, TRIM24, TRIM28, TRRAP, TSC1, TSG101, TTC1, TTC19, TTC9C, TTI1, TTLL12, TUBA1A, TUBB, TUBB2A, TUBB3, TUBB4A, TUBB4B, TUBB6, TUBGCP2, TUFM, TXLNA, TXLNG, TXN, TXNDC5, TYMS,
U2AF1, U2AF2, UBAP2L, UBASH3B, UBC, UBE2C, UBE2L3, UBE2M, UBE2N, UBE2NL, UBL5, UBR4, UCHL3, UCK2, UFL1, UGGT1, UHRF1, ULK3, UNC93B1, UPF1, UQCRC1, UQCRC2, URGCP, USE1, USH1C,
USO1, USP15, USP19, USP20, USP39, USP7, USP8, USP9X, UTP18, VAC14, VAMP1, VAMP2, VAMP3, VAMP7, VAMP8, VAPB, VARS1, VASP, VAT1, VAV2, VCAM1, VCL, VCP, VDAC1, VDAC2,
VDAC3, VIM, VIPAS39, VPS11, VPS16, VPS18, VPS25, VPS26A, VPS28, VPS29, VPS33A, VPS33B, VPS35, VPS36, VPS37B, VPS39, VPS45, VPS4A, VPS4B, VPS51, VPS52, VRK1, VTA1, VTI1A, WASF2,
WASH2P, WASHC2A, WASHC4, WASHC5, WASL, WDFY1, WDFY3, WDR36, WDR44, WLS, WRAP73, XPO1, XPO4, XPO5, XPO6, XPO7, XPOT, XRCC5, XRCC6, YARS1, YBX1, YES1, YIF1A, YKT6, YTHDF2,
YWHAB, YWHAE, YWHAG, YWHAH, YWHAQ, YWHAZ, ZFPL1, ZFYVE1, ZFYVE27, ZMPSTE24, ZNF770, ZNG1F, ZW10, ZWILCH, ZWINT, ZYX

Set: VAPA
VAMP (vesicle-associated membrane protein)-associated protein A, 33kDa. The protein encoded by this gene is a type IV membrane protein. It is present in the plasma membrane and intracellular vesicles. It may also be associated with the cytoskeleton. This protein may function in vesicle trafficking, membrane fusion, protein complex assembly and cell motility. Alternative splicing occurs at this locus and two transcript variants encoding distinct isoforms have been identified. [provided by RefSeq, Jul 2008] (NCBI Entrez Gene Database, 9218)
Link: http://www.ncbi.nlm.nih.gov/gene/9218
